Organism: Danio rerio
Source: FishEnrichr library GO Biological Process 2018
Set type: genes annotated to a Gene Ontology biological process

Genes (12):
spred1, nrp2a, cad, hif1an, dll4, nrp2b, tmem204, nrp1a, vhl, nrp1b, flt4, shha

Set: regulation of vascular endothelial growth factor receptor signaling pathway (GO:0030947)
